Organism: Saccharomyces cerevisiae
Source: TFLink, small-scale evidence

Targets (6):
- AMD2 (putative amidase): reverse transcription pcr [Yeastract]; PMID 17308034, 24170807
- ASN1 (asparagine synthase (glutamine-hydrolyzing) 1): tag visualisation by luciferase assay [Yeastract]; PMID 24170807, 26898953
- MAE1 (malate dehydrogenase (oxaloacetate-decarboxylating)): reverse transcription pcr [Yeastract]; PMID 17308034, 24170807
- UGA1 (4-aminobutyrate transaminase): array technology/partial DNA sequence identification by hybridization,chromatin immunoprecipitation assay,quantitative reverse transcription pcr,tag visualisation by enzyme assay [Yeastract]; PMID 29058647, 22282516, 9651335, 20385592, 12235130, 24170807 and 2 more
- UGA2 (succinate-semialdehyde dehydrogenase (NAD(P)(+))): chromatin immunoprecipitation assay,quantitative reverse transcription pcr [Yeastract]; PMID 22282516, 29058647, 24170807
- UGA4 (Uga4p): chromatin immunoprecipitation assay,northern blot,quantitative reverse transcription pcr,reverse transcription pcr,tag visualisation by enzyme assay [Yeastract]; PMID 8455553, 29058647, 10713424, 12235130, 24170807, 7899074 and 3 more

Transcription factor: UGA3 (Uga3p)
